Organism: Mus musculus
Source: Rat Genome Database disease ontology annotations
Evidence codes: IAGP association of genotype and phenotype; IDA direct assay; IEP expression pattern; IMP mutant phenotype; ISO sequence orthology

Genes annotated directly (36):
- Aicda (activation-induced cytidine deaminase): IMP PMID:26456931
- Alox5 (arachidonate 5-lipoxygenase): IMP PMID:20231413
- Btk (Bruton agammaglobulinemia tyrosine kinase): ameliorates, IMP PMID:30646846
- C3 (complement component 3): IMP PMID:15972516; ISO PMID:20405 | disease progression, ISO PMID:17956621
- Ccl5 (C-C motif chemokine ligand 5): susceptibility, IMP PMID:16455992
- Cd14 (CD14 antigen): IMP PMID:17185649
- Chi3l1 (chitinase 3 like 1): ISO PMID:10515841
- Crhr1 (corticotropin releasing hormone receptor 1): IMP PMID:21774994
- Crhr2 (corticotropin releasing hormone receptor 2): IMP PMID:21774994
- Crp (C-reactive protein, pentraxin-related): disease progression, ISO PMID:21281676
- Cxcl1 (C-X-C motif chemokine ligand 1): IEP PMID:20958976
- Cxcl15 (C-X-C motif chemokine ligand 15): ISO from CTD PMID:24894820
- Cxcl9 (C-X-C motif chemokine ligand 9): IEP PMID:20381636
- Defb3 (defensin beta 3): ISO from CTD PMID:24894820
- Hc (hemolytic complement): severity, IAGP PMID:7814608
- Hmox1 (heme oxygenase 1): IEP PMID:17348295
- Hp (haptoglobin): ISO PMID:19396720
- Il15 (interleukin 15): IEP PMID:17611121
- Il15ra (interleukin 15 receptor, alpha chain): IEP PMID:17611121
- Il17a (interleukin 17A): IDA PMID:19995896
- Il18 (interleukin 18): IMP PMID:15770015
- Il6 (interleukin 6): IDA PMID:20643849
- Lep (leptin): IMP PMID:17822444
- Lepr (leptin receptor): IMP PMID:21148797
- Mapk1 (mitogen-activated protein kinase 1): ISO from CTD PMID:24894820
- Mapk3 (mitogen-activated protein kinase 3): ISO from CTD PMID:24894820
- Masp2 (MBL associated serine protease 2): ISO from CTD PMID:12904520
- Mbl2 (mannose-binding lectin (protein C) 2): ISO PMID:12047967
- Nos2 (nitric oxide synthase 2, inducible): IMP PMID:17056580
- Pten (phosphatase and tensin homolog): ameliorates, IMP PMID:20505137
- Sftpd (surfactant associated protein D): severity, IMP PMID:16255775
- Sirt1 (sirtuin 1): ISO from CTD PMID:24894820
- Sting1 (stimulator of interferon response cGAMP interactor 1): IMP PMID:29263110
- Tlr2 (toll-like receptor 2): IMP PMID:19956717
- Tnf (tumor necrosis factor): IEP PMID:17348295; IMP PMID:9032201
- Trem1 (triggering receptor expressed on myeloid cells 1): IEP PMID:24752755 | ameliorates, IDA PMID:19596984

Shown not to apply (1):
- Mbl2 : no association, ISO PMID:18641104

Disease: Pneumococcal Pneumonia
A febrile disease caused by STREPTOCOCCUS PNEUMONIAE.
Identifier: DOID:9002106
Synonyms: Pneumococcal Pneumonias
Parent terms: is a bacterial pneumonia; is a Pneumococcal Infections
